# leukocyte cell-cell adhesion (GO:0007159)

Organism: Mus musculus
Source: miEAA, GO Annotations indirect mature

microRNAs (43):
- mmu-let-7b-5p
- mmu-let-7e-5p
- mmu-miR-1195
- mmu-miR-124-3p
- mmu-miR-126a-5p
- mmu-miR-142a-3p
- mmu-miR-148a-3p
- mmu-miR-181a-5p
- mmu-miR-190a-5p
- mmu-miR-19b-3p
- mmu-miR-203-3p
- mmu-miR-207
- mmu-miR-212-5p
- mmu-miR-223-3p
- mmu-miR-24-3p
- mmu-miR-26a-5p
- mmu-miR-3089-5p
- mmu-miR-3108-5p
- mmu-miR-3112-5p
- mmu-miR-324-3p
- mmu-miR-337-3p
- mmu-miR-338-5p
- mmu-miR-340-5p
- mmu-miR-342-3p
- mmu-miR-343
- mmu-miR-344d-3p
- mmu-miR-344e-3p
- mmu-miR-3473c
- mmu-miR-34b-5p
- mmu-miR-362-5p
- mmu-miR-377-3p
- mmu-miR-410-3p
- mmu-miR-466d-5p
- mmu-miR-466i-5p
- mmu-miR-466k
- mmu-miR-466l-5p
- mmu-miR-471-3p
- mmu-miR-488-3p
- mmu-miR-494-3p
- mmu-miR-706
- mmu-miR-758-3p
- mmu-miR-804
- mmu-miR-9-5p
